ATP:ADP adenylyltransferase activity
Dictyostelium discoideum, Gene Ontology annotations

Catalysis of the reaction: ADP + ATP = phosphate + P(1),P(4)-bis(5'-adenosyl)tetraphosphate.

Identifier: GO:0003877
Parent terms: is a adenylyltransferase activity
Aspect: molecular function
Evidence codes: IEA electronic annotation

Genes annotated directly (1):
- DDB_G0286085 (hypothetical protein): enables, IEA
